Organism: Homo sapiens
Source: Rat Genome Database disease ontology annotations
Evidence codes: IAGP association of genotype and phenotype

Genes annotated directly (1):
- KIRREL3 (kirre like nephrin family adhesion molecule 3): IAGP from ClinVar PMID:19012874; IAGP from ClinVar PMID:25741868

Disease: autosomal dominant intellectual developmental disorder 4
An autosomal dominant intellectual developmental disorder that has material basis in an autosomal dominant mutation of the KIRREL3 gene on chromosome 11q24.2.
Identifier: DOID:0070034
Synonyms: autosomal dominant mental retardation 4; autosomal dominant non-syndromic intellectual disability 4; intellectual disability, autosomal dominant 4; MRD4
Parent terms: is a autosomal dominant intellectual developmental disorder
